Arg1
Mus musculus, miEAA, miRTarBase mature

microRNAs (6):
mmu-miR-210-3p, mmu-miR-29b-1-5p, mmu-miR-33-3p, mmu-miR-382-3p, mmu-miR-669b-5p, mmu-miR-676-3p
